microRNA set: SCF-beta-TrCP mediated degradation of Emi1
Species: Homo sapiens
Database: miEAA, miRPathDB Reactome mature

microRNAs (10):
hsa-miR-100-5p, hsa-miR-186-5p, hsa-miR-324-5p, hsa-miR-331-3p, hsa-miR-488-3p, hsa-miR-493-3p, hsa-miR-615-3p, hsa-miR-651-3p, hsa-miR-653-5p, hsa-miR-92a-3p
